BOLA3
Homo sapiens, miEAA, NPInter mature

microRNAs (8):
- hsa-miR-1249-3p
- hsa-miR-127-5p
- hsa-miR-132-3p
- hsa-miR-326
- hsa-miR-34a-3p
- hsa-miR-365a-3p
- hsa-miR-365b-3p
- hsa-miR-489-3p
